PMC4315299-supp Gr.178194.114 Table S11.xlsx-HER2-enriched-Unnamed 2 ERBB2
Homo sapiens, Enrichr library Rummagene kinases

Study: PMC4315299
Set type: gene sets mined from supplementary tables of open-access papers
Resource: https://rummagene.com/

Genes (266):
ACVR2B, ADGRB3, AEBP2, AGO1, AGO4, AKAP9, ANKFY1, ANKRA2, ANKRD12, APPL1, ARHGAP21, ARHGEF7, ARMC8, ASB7, ASH1L, ATG14, ATXN7, ATXN7L1, B4GALT6, BBX, BECN1, BICRAL, BLTP1, BOD1L1, BRD10,
C2CD5, CAPRIN1, CBLL1, CBLL2, CCDC6, CCDC88A, CCNE2, CDC23, CDC27, CDK12, CDK17, CDKN2AIP, CELF1, CEP120, CFL2, CGGBP1, CHIC1, CLASP2, CLIP4, CNOT4, CNOT6L, COPS2, CPEB2, CPEB3, CREBBP,
CREBL2, CREBRF, CRIM1, CRISPLD1, CSNK1G3, CTDSPL2, DACH1, DCAF8, DCP1A, DENND4C, DENND6A, DLC1, DMTF1, DMXL1, DNAJC16, EFCAB14, EGR3, EHBP1, ELF2, ELK3, EPC2, EPS15, ETNK1, FAM120A, FAM133A,
FAM133B, FBXL17, FBXL3, FNDC3A, FRS2, FRYL, GATAD2B, GNPDA2, GOLM2, GPATCH8, GTF2H1, GTF2I, HBP1, HECTD2, HIPK1, HIPK3, HNRNPH2, HNRNPK, HP1BP3, ID1, IGF1R, IKZF4, IRF2BPL, IRS2, ITSN2,
JADE2, JAK1, JAZF1, KANSL1, KAT6A, KBTBD2, KCNC2, KIF13A, KIF21A, KLHL15, KMT2E, LIN7C, LRCH1, LRIG2, LRP6, LSM14A, LUC7L2, MAGI1, MAML1, MAP2K4, MARCHF8, MAST4, MAT2B, MBD5, MBNL1,
MED12L, MED13L, MEF2A, MEX3C, MIB1, MIER1, MIER3, MLLT10, MOSMO, MRTFB, MSL2, MTMR10, MTMR9, MYB, NAB1, NEK7, NFAT5, NFE2L2, NOVA1, NPAS3, NR1D2, NR3C1, NRIP1, NSD3, OSR1,
OTUD4, OXSR1, PAFAH1B1, PAK5, PAN3, PAPOLG, PAX6, PAXIP1, PCDH19, PCMTD1, PCNP, PDE12, PDS5A, PHF2, PHF21A, PHF3, PKN2, PLEKHA3, PNISR, PPIP5K2, PPP2R2A, PPTC7, PRKCE, PRPF38B, PUM1,
PUM2, PURA, RAB11FIP2, RAB12, RABEP1, RALA, RB1CC1, RBL2, RCOR3, RELCH, RHOT1, RIC8B, RICTOR, RMND5A, RNF2, RNF38, RSBN1, RSBN1L, RUFY2, RUNX1, SAMTOR, SATB2, SESTD1, SETBP1, SETD2,
SIRT1, SLC44A1, SLC4A7, SLC71A1, SLMAP, SMAD2, SMAD4, SNIP1, SNRK, SNX13, SOCS5, SP1, SP2, SP3, SPIN1, SPTBN1, SREK1, SRPK2, SRSF11, SS18, STAG2, STX12, SYT1, TBC1D12, TBC1D19,
TEAD1, TENT2, TGFBR1, TMEM100, TMEM161B, TMEM170B, TNRC6A, TRAPPC8, TRPC1, TRPS1, TSHZ1, UBE2B, UBE2D3, UBN2, UBR5, UGCG, ULK2, USP14, USP24, USP33, VEZF1, WASL, WDFY3, WDR47, WNK1,
WNK3, WWP1, XYLT1, ZBTB14, ZBTB4, ZBTB44, ZDHHC17, ZMYND11, ZNF236, ZNF280D, ZNF318, ZNF516, ZNF800, ZRANB2, ZSWIM6, ZZZ3
